microRNA set: Eosinophilic esophagitis
Species: Homo sapiens
Database: miEAA, MNDR precursor

microRNAs (546):
hsa-let-7a-1, hsa-let-7a-2, hsa-let-7a-3, hsa-let-7b, hsa-let-7c, hsa-let-7d, hsa-let-7e, hsa-let-7f-1, hsa-let-7f-2, hsa-let-7g, hsa-let-7i, hsa-mir-1-1, hsa-mir-1-2, hsa-mir-100, hsa-mir-101-1, hsa-mir-101-2, hsa-mir-103a-1, hsa-mir-103a-2, hsa-mir-103b-1, hsa-mir-103b-2, hsa-mir-105-1, hsa-mir-105-2, hsa-mir-106a, hsa-mir-106b, hsa-mir-107,
hsa-mir-10a, hsa-mir-10b, hsa-mir-1179, hsa-mir-1180, hsa-mir-1181, hsa-mir-1183, hsa-mir-1202, hsa-mir-1207, hsa-mir-122, hsa-mir-1224, hsa-mir-1227, hsa-mir-1228, hsa-mir-1229, hsa-mir-1231, hsa-mir-1233-1, hsa-mir-1233-2, hsa-mir-1234, hsa-mir-1236, hsa-mir-124-1, hsa-mir-124-2, hsa-mir-124-3, hsa-mir-1245a, hsa-mir-1245b, hsa-mir-1246, hsa-mir-1247,
hsa-mir-1249, hsa-mir-1256, hsa-mir-1258, hsa-mir-125a, hsa-mir-125b-1, hsa-mir-125b-2, hsa-mir-126, hsa-mir-1260a, hsa-mir-1266, hsa-mir-127, hsa-mir-1271, hsa-mir-1273c, hsa-mir-1275, hsa-mir-128-1, hsa-mir-128-2, hsa-mir-1285-1, hsa-mir-1285-2, hsa-mir-1286, hsa-mir-1287, hsa-mir-129-1, hsa-mir-129-2, hsa-mir-1290, hsa-mir-1293, hsa-mir-1296, hsa-mir-1297,
hsa-mir-1299, hsa-mir-1301, hsa-mir-1302-1, hsa-mir-1302-2, hsa-mir-1302-3, hsa-mir-1302-4, hsa-mir-1302-5, hsa-mir-1302-6, hsa-mir-1302-7, hsa-mir-1302-8, hsa-mir-1303, hsa-mir-1305, hsa-mir-130a, hsa-mir-130b, hsa-mir-132, hsa-mir-1322, hsa-mir-1323, hsa-mir-133a-1, hsa-mir-133a-2, hsa-mir-134, hsa-mir-135a-1, hsa-mir-135a-2, hsa-mir-135b, hsa-mir-136, hsa-mir-137,
hsa-mir-138-1, hsa-mir-138-2, hsa-mir-139, hsa-mir-140, hsa-mir-141, hsa-mir-142, hsa-mir-143, hsa-mir-144, hsa-mir-145, hsa-mir-1469, hsa-mir-146a, hsa-mir-146b, hsa-mir-1471, hsa-mir-147a, hsa-mir-147b, hsa-mir-148a, hsa-mir-148b, hsa-mir-149, hsa-mir-150, hsa-mir-151a, hsa-mir-151b, hsa-mir-152, hsa-mir-153-1, hsa-mir-153-2, hsa-mir-154,
hsa-mir-155, hsa-mir-15a, hsa-mir-15b, hsa-mir-16-1, hsa-mir-16-2, hsa-mir-17, hsa-mir-181a-1, hsa-mir-181a-2, hsa-mir-181b-1, hsa-mir-181b-2, hsa-mir-181c, hsa-mir-181d, hsa-mir-182, hsa-mir-1827, hsa-mir-183, hsa-mir-184, hsa-mir-185, hsa-mir-186, hsa-mir-187, hsa-mir-188, hsa-mir-18a, hsa-mir-18b, hsa-mir-1909, hsa-mir-190a, hsa-mir-190b,
hsa-mir-191, hsa-mir-1915, hsa-mir-192, hsa-mir-193a, hsa-mir-193b, hsa-mir-194-1, hsa-mir-194-2, hsa-mir-195, hsa-mir-196a-1, hsa-mir-196a-2, hsa-mir-196b, hsa-mir-197, hsa-mir-198, hsa-mir-199a-1, hsa-mir-199a-2, hsa-mir-199b, hsa-mir-19a, hsa-mir-19b-1, hsa-mir-19b-2, hsa-mir-200a, hsa-mir-200b, hsa-mir-200c, hsa-mir-202, hsa-mir-203a, hsa-mir-204,
hsa-mir-205, hsa-mir-206, hsa-mir-208a, hsa-mir-208b, hsa-mir-20a, hsa-mir-20b, hsa-mir-21, hsa-mir-210, hsa-mir-211, hsa-mir-2110, hsa-mir-212, hsa-mir-214, hsa-mir-215, hsa-mir-216a, hsa-mir-216b, hsa-mir-217, hsa-mir-218-1, hsa-mir-218-2, hsa-mir-22, hsa-mir-221, hsa-mir-222, hsa-mir-223, hsa-mir-224, hsa-mir-2355, hsa-mir-23a,
hsa-mir-23b, hsa-mir-24-1, hsa-mir-24-2, hsa-mir-25, hsa-mir-26a-1, hsa-mir-26a-2, hsa-mir-26b, hsa-mir-27a, hsa-mir-27b, hsa-mir-28, hsa-mir-2861, hsa-mir-296, hsa-mir-297, hsa-mir-298, hsa-mir-299, hsa-mir-29a, hsa-mir-29b-1, hsa-mir-29b-2, hsa-mir-29c, hsa-mir-300, hsa-mir-301a, hsa-mir-301b, hsa-mir-302a, hsa-mir-302b, hsa-mir-302c,
hsa-mir-302d, hsa-mir-302e, hsa-mir-302f, hsa-mir-30a, hsa-mir-30b, hsa-mir-30c-1, hsa-mir-30c-2, hsa-mir-30d, hsa-mir-30e, hsa-mir-31, hsa-mir-3130-1, hsa-mir-3130-2, hsa-mir-3148, hsa-mir-3151, hsa-mir-3163, hsa-mir-3179-1, hsa-mir-3179-2, hsa-mir-3179-3, hsa-mir-3186, hsa-mir-3196, hsa-mir-32, hsa-mir-320a, hsa-mir-320b-1, hsa-mir-320b-2, hsa-mir-320c-1,
hsa-mir-320c-2, hsa-mir-320d-1, hsa-mir-320d-2, hsa-mir-320e, hsa-mir-323a, hsa-mir-323b, hsa-mir-324, hsa-mir-325, hsa-mir-326, hsa-mir-328, hsa-mir-329-1, hsa-mir-329-2, hsa-mir-330, hsa-mir-331, hsa-mir-335, hsa-mir-337, hsa-mir-338, hsa-mir-339, hsa-mir-33a, hsa-mir-33b, hsa-mir-340, hsa-mir-342, hsa-mir-345, hsa-mir-346, hsa-mir-34a,
hsa-mir-34b, hsa-mir-34c, hsa-mir-361, hsa-mir-362, hsa-mir-363, hsa-mir-365b, hsa-mir-367, hsa-mir-369, hsa-mir-370, hsa-mir-371a, hsa-mir-372, hsa-mir-373, hsa-mir-374a, hsa-mir-374b, hsa-mir-375, hsa-mir-376a-1, hsa-mir-376a-2, hsa-mir-376b, hsa-mir-376c, hsa-mir-377, hsa-mir-378a, hsa-mir-378b, hsa-mir-378c, hsa-mir-378d-1, hsa-mir-378d-2,
hsa-mir-378e, hsa-mir-378f, hsa-mir-378g, hsa-mir-378h, hsa-mir-378i, hsa-mir-379, hsa-mir-381, hsa-mir-382, hsa-mir-383, hsa-mir-384, hsa-mir-3940, hsa-mir-409, hsa-mir-410, hsa-mir-411, hsa-mir-421, hsa-mir-422a, hsa-mir-423, hsa-mir-424, hsa-mir-425, hsa-mir-4257, hsa-mir-429, hsa-mir-4306, hsa-mir-431, hsa-mir-432, hsa-mir-433,
hsa-mir-448, hsa-mir-449a, hsa-mir-449b, hsa-mir-449c, hsa-mir-450a-1, hsa-mir-450a-2, hsa-mir-450b, hsa-mir-451a, hsa-mir-451b, hsa-mir-452, hsa-mir-454, hsa-mir-455, hsa-mir-483, hsa-mir-484, hsa-mir-485, hsa-mir-487a, hsa-mir-487b, hsa-mir-488, hsa-mir-489, hsa-mir-490, hsa-mir-491, hsa-mir-492, hsa-mir-493, hsa-mir-494, hsa-mir-495,
hsa-mir-497, hsa-mir-498, hsa-mir-499a, hsa-mir-499b, hsa-mir-500a, hsa-mir-500b, hsa-mir-501, hsa-mir-502, hsa-mir-503, hsa-mir-504, hsa-mir-505, hsa-mir-506, hsa-mir-507, hsa-mir-508, hsa-mir-509-1, hsa-mir-509-2, hsa-mir-509-3, hsa-mir-510, hsa-mir-511, hsa-mir-512-1, hsa-mir-512-2, hsa-mir-513a-1, hsa-mir-513a-2, hsa-mir-513b, hsa-mir-513c,
hsa-mir-514a-1, hsa-mir-514a-2, hsa-mir-514a-3, hsa-mir-515-1, hsa-mir-515-2, hsa-mir-516a-1, hsa-mir-516a-2, hsa-mir-516b-1, hsa-mir-516b-2, hsa-mir-517a, hsa-mir-517c, hsa-mir-518a-1, hsa-mir-518a-2, hsa-mir-518b, hsa-mir-518c, hsa-mir-518e, hsa-mir-518f, hsa-mir-519a-1, hsa-mir-519a-2, hsa-mir-519b, hsa-mir-519c, hsa-mir-519d, hsa-mir-519e, hsa-mir-520a, hsa-mir-520b,
hsa-mir-520c, hsa-mir-520d, hsa-mir-520e, hsa-mir-520f, hsa-mir-520g, hsa-mir-520h, hsa-mir-521-1, hsa-mir-521-2, hsa-mir-522, hsa-mir-523, hsa-mir-524, hsa-mir-525, hsa-mir-526a-1, hsa-mir-526a-2, hsa-mir-526b, hsa-mir-527, hsa-mir-532, hsa-mir-539, hsa-mir-542, hsa-mir-544a, hsa-mir-544b, hsa-mir-545, hsa-mir-548a-1, hsa-mir-548a-2, hsa-mir-548a-3,
hsa-mir-548b, hsa-mir-548c, hsa-mir-548d-1, hsa-mir-548d-2, hsa-mir-550a-1, hsa-mir-550a-2, hsa-mir-550a-3, hsa-mir-550b-1, hsa-mir-550b-2, hsa-mir-551a, hsa-mir-552, hsa-mir-557, hsa-mir-561, hsa-mir-564, hsa-mir-567, hsa-mir-569, hsa-mir-570, hsa-mir-571, hsa-mir-572, hsa-mir-574, hsa-mir-575, hsa-mir-577, hsa-mir-582, hsa-mir-583, hsa-mir-584,
hsa-mir-589, hsa-mir-590, hsa-mir-591, hsa-mir-592, hsa-mir-593, hsa-mir-595, hsa-mir-596, hsa-mir-598, hsa-mir-599, hsa-mir-600, hsa-mir-601, hsa-mir-602, hsa-mir-603, hsa-mir-605, hsa-mir-608, hsa-mir-610, hsa-mir-611, hsa-mir-612, hsa-mir-614, hsa-mir-615, hsa-mir-616, hsa-mir-617, hsa-mir-619, hsa-mir-621, hsa-mir-622,
hsa-mir-624, hsa-mir-625, hsa-mir-627, hsa-mir-628, hsa-mir-629, hsa-mir-630, hsa-mir-632, hsa-mir-633, hsa-mir-635, hsa-mir-636, hsa-mir-637, hsa-mir-638, hsa-mir-640, hsa-mir-641, hsa-mir-642a, hsa-mir-642b, hsa-mir-646, hsa-mir-647, hsa-mir-648, hsa-mir-650, hsa-mir-652, hsa-mir-654, hsa-mir-655, hsa-mir-657, hsa-mir-658,
hsa-mir-659, hsa-mir-660, hsa-mir-661, hsa-mir-662, hsa-mir-663a, hsa-mir-663b, hsa-mir-668, hsa-mir-671, hsa-mir-675, hsa-mir-7-1, hsa-mir-7-2, hsa-mir-7-3, hsa-mir-708, hsa-mir-711, hsa-mir-718, hsa-mir-744, hsa-mir-758, hsa-mir-760, hsa-mir-765, hsa-mir-766, hsa-mir-767, hsa-mir-769, hsa-mir-873, hsa-mir-874, hsa-mir-885,
hsa-mir-9-1, hsa-mir-9-2, hsa-mir-9-3, hsa-mir-922, hsa-mir-92a-1, hsa-mir-92a-2, hsa-mir-92b, hsa-mir-93, hsa-mir-933, hsa-mir-935, hsa-mir-938, hsa-mir-941-1, hsa-mir-941-3, hsa-mir-941-4, hsa-mir-942, hsa-mir-944, hsa-mir-95, hsa-mir-96, hsa-mir-98, hsa-mir-99a, hsa-mir-99b
